# regulation of pole plasm oskar mRNA localization (GO:0007317)

Organism: Drosophila melanogaster
Source: FlyEnrichr library GO Biological Process 2018
Set type: genes annotated to a Gene Ontology biological process

Genes (25):
- aub (aubergine)
- bic (bicaudal)
- cnc (cap-n-collar)
- cup (cup)
- didum (dilute class unconventional myosin)
- enc (encore)
- exu (exuperantia)
- Khc (Kinesin heavy chain)
- klar (klarsicht)
- Lasp (lasp)
- mael (maelstrom)
- mago (mago nashi)
- mira (miranda)
- par-1 (par-1)
- Pka-C1 (Protein kinase, cAMP-dependent, catalytic subunit 1)
- Rab11 (Rab11)
- Rop (Ras opposite)
- spn-E (spindle E)
- spn-F (spn-F)
- stau (staufen)
- swa (swallow)
- Syt1 (Synaptotagmin 1)
- Syx1A (Syntaxin 1A)
- TER94 (Transitional endoplasmic reticulum 94)
- tsu (tsunagi)
